# electron transport coupled proton transport

Organism: Gallus gallus
Source: Gene Ontology annotations
Aspect: biological process
Evidence codes: IBA biological aspect of ancestor

The transport of protons against an electrochemical gradient, using energy from electron transport.

Genes annotated directly: involved in, IBA (4):
MT-ND4 NDUFS7 MT-ND5 ND5

Identifier: GO:0015990
Parent terms: is a energy coupled proton transmembrane transport, against electrochemical gradient
